GO term: pyridoxal 5'-phosphate salvage
Species: Arabidopsis thaliana
Database: Gene Ontology annotations
Description: Any process that generates pyridoxal 5'-phosphate, the active form of vitamin B6, from derivatives of it without de novo synthesis.
Identifier: GO:0009443
Synonyms: pyridoxal 5' phosphate salvage
Parent terms: is a pyridoxal 5'-phosphate biosynthetic process; is a metabolic compound salvage
Aspect: biological process
Evidence codes: IBA biological aspect of ancestor; IDA direct assay; IEA electronic annotation

Genes annotated directly (3):
- AT2G46580 (Pyridoxamine 5'-phosphate oxidase family protein): involved in, IDA
- PLR1 (NAD(P)-linked oxidoreductase superfamily protein): involved in, IDA PMID:21533842
- SOS4 (pfkB-like carbohydrate kinase family protein): acts upstream of or within, IDA PMID:12244454 | involved in, IEA; IBA
